Oryctolagus cuniculus: curated Gene Ontology annotations (part 3 of 15)
Source: UniProt-GOA
Evidence codes: EXP inferred from experiment; IC inferred by curator; IDA direct assay; IMP mutant phenotype; IPI physical interaction; ISS sequence or structural similarity; NAS non-traceable author statement; ND no data; TAS traceable author statement

endoplasmic reticulum-Golgi intermediate compartment (cellular component, GO:0005793)
- TMED10: located in, ISS
- ATP2A1: located in, IDA PMID:12585965

endoplasmic reticulum-Golgi intermediate compartment membrane (cellular component, GO:0033116)
- TMED10: located in, ISS
- RAB2A: located in, ISS

endosome (cellular component, GO:0005768)
- ABCB11: located in, ISS
- CAV1: located in, ISS
- SORL1: located in, ISS
- CTSE (Cathepsin E): located in, ISS
- MLC1: located in, ISS

endosome lumen (cellular component, GO:0031904)
- GHR (Growth hormone receptor): located in, TAS

endosome membrane (cellular component, GO:0010008)
- CD1B (T-cell surface glycoprotein CD1b): located in, ISS
- SORL1: located in, ISS
- CLCN5: located in, ISS
- RAB11A: located in, ISS
- RAB7A: located in, ISS
- ANXA1: located in, ISS
- ACAP2 (Arf-GAP with coiled-coil, ANK repeat and PH domain-containing protein 2): located in, ISS
- CLCN3: located in, ISS

eukaryotic translation elongation factor 1 complex (cellular component, GO:0005853)
- EEF1A2: part of, IPI PMID:25326326

eukaryotic translation initiation factor 2 complex (cellular component, GO:0005850)
- EIF2S2 (Eukaryotic translation initiation factor 2 subunit 2): part of, ISS; part of, ISS PMID:31836389
- EIF2S3 (Eukaryotic translation initiation factor 2 subunit 3): part of, ISS; part of, ISS PMID:31836389
- EIF2S1: part of, ISS; part of, ISS PMID:31836389

eukaryotic translation initiation factor 2B complex (cellular component, GO:0005851)
- EIF2B4: part of, ISS PMID:27023709; part of, ISS
- EIF2B5: part of, ISS PMID:27023709; part of, ISS
- EIF2B2: part of, ISS PMID:27023709; part of, ISS

eukaryotic translation initiation factor 3 complex (cellular component, GO:0005852)
- EIF3I (Eukaryotic translation initiation factor 3 subunit I): part of, ISS

eukaryotic translation initiation factor 4F complex (cellular component, GO:0016281)
- EIF4E: part of, ISS
- EIF4G2 (Eukaryotic translation initiation factor 4 gamma 2): part of, ISS

exocytic vesicle (cellular component, GO:0070382)
- DPYSL3: colocalizes with, ISS
- IGF1: located in, ISS

external side of apical plasma membrane (cellular component, GO:0098591)
- LCT: located in, ISS

external side of plasma membrane (cellular component, GO:0009897)
- CD34: located in, ISS
- CCR5 (C-C chemokine receptor type 5): located in, ISS
- CD14: located in, ISS
- FGB: located in, ISS

extracellular exosome (cellular component, GO:0070062)
- MYOC: located in, ISS
- APOE (Apolipoprotein E): located in, ISS
- YBX1: located in, ISS
- ANXA1: located in, ISS

extracellular matrix (cellular component, GO:0031012)
- ZP3: located in, ISS
- Q6T7C3: located in, ISS
- APOE: located in, ISS
- F3: located in, ISS
- ZP2: located in, ISS
- TGFB3 (Transforming growth factor beta-3 proprotein): located in, ISS
- TGFB2 (Transforming growth factor beta): located in, ISS
- Dmbt1 (Scavenger receptor cysteine-rich domain-containing protein DMBT1): located in, ISS

extracellular region (cellular component, GO:0005576)
- SAMD1: located in, ISS; is active in, ISS
- PNLIP (Pancreatic triacylglycerol lipase): located in, ISS
- NPPA (Natriuretic peptides A): located in, ISS
- SCT (Secretin): located in, EXP PMID:2342988; located in, ISS
- S100A9: located in, ISS
- LIPH (Lipase member H): located in, ISS
- LCAT (Phosphatidylcholine-sterol acyltransferase): located in, EXP PMID:8820107; located in, ISS
- PPIA: located in, ISS
- BPI (Bactericidal permeability-increasing protein): located in, ISS
- DAG1: located in, TAS
- ZP3: located in, ISS
- LOC100348776: located in, ISS
- IL6 (Interleukin-6): located in, ISS
- C8G (Complement component C8 gamma chain): located in, ISS
- Q2TIL1: located in, ISS
- SULF1: located in, ISS
- C9 (Complement component C9): located in, ISS
- IL1B (Interleukin-1 beta): located in, ISS
- Q2LDA4: located in, ISS
- ACE: located in, EXP PMID:16096279; located in, EXP PMID:15252021; located in, ISS
- SPX: located in, ISS (produced by pancreatic endocrine cell) PMID:17284679
- LOC100358571: located in, ISS
- IL10 (Interleukin-10): located in, ISS
- LGALS3: located in, ISS
- Q6T7C3: located in, ISS
- TNFAIP6 (Tumor necrosis factor-inducible gene 6 protein): located in, ISS
- CKM (Creatine kinase M-type): located in, ISS
- GPI: located in, ISS
- MYOC: located in, EXP PMID:12697062; located in, ISS
- DPEP1: located in, ISS
- P04221 (Ig mu chain C region membrane-bound form): located in, IDA PMID:20031218
- DAO (D-amino-acid oxidase): located in, ISS
- SPOCK1: located in, ISS
- CCL2 (C-C motif chemokine 2): located in, ISS
- SAA3 (Serum amyloid A-3 protein): located in, EXP PMID:1849144
- AOC1: located in, ISS
- PIGR (Polymeric immunoglobulin receptor): located in, ISS
- BGLAP: located in, EXP PMID:1794506
- PLAU (Urokinase-type plasminogen activator): located in, ISS
- HYAL1: located in, ISS
- DNASE1 (Deoxyribonuclease-1): located in, ISS
- TIMP1 (Metalloproteinase inhibitor 1): located in, ISS
- CGA (Glycoprotein hormones alpha chain): located in, ISS
- WNT5A (Protein Wnt-5a): located in, EXP PMID:16754689
- APOD: located in, ISS
- G1SQF0: located in, ISS
- FSHB (Follitropin subunit beta): located in, ISS
- SORL1: located in, IDA PMID:14764453
- SERPING1 (Plasma protease C1 inhibitor): located in, ISS
- C3: located in, ISS
- GC (Vitamin D-binding protein): located in, ISS
- FGF2 (Fibroblast growth factor 2): located in, ISS
- HSP90AB1: located in, ISS
- CLU: located in, ISS; colocalizes with, ISS
- APOE: located in, ISS
- CD14: located in, ISS
- APP: located in, ISS
- S100B: located in, ISS; is active in, ISS
- F3: located in, ISS
- DCN (Decorin): located in, ISS
- CNTF (Ciliary neurotrophic factor): located in, ISS
- GHR: located in, EXP PMID:12403792; located in, IDA PMID:2825030
- PLA2G1B (Phospholipase A2): located in, ISS
- CD59 (CD59 glycoprotein): located in, ISS
- CMA1 (Chymase): located in, ISS
- ANG: located in, ISS
- SFTPA1 (Pulmonary surfactant-associated protein A): located in, ISS
- APOC1 (Apolipoprotein C-I): located in, ISS
- YBX1: located in, ISS
- PPY (Pancreatic polypeptide): located in, ISS
- CHI3L1: located in, ISS
- LIPC (Hepatic triacylglycerol lipase): located in, ISS
- SPP1 (Osteopontin): located in, ISS
- PTHLH: located in, ISS
- DPYSL3: located in, ISS
- IGF1: located in, ISS
- LBP (Lipopolysaccharide-binding protein): located in, EXP PMID:2427635; located in, EXP PMID:2402637; located in, IDA PMID:2477488
- TGFB2: located in, ISS
- SOD3 (Extracellular superoxide dismutase [Cu-Zn]): located in, ISS; is active in, ISS
- CRYAB: located in, ISS
- TAC1 (Protachykinin-1): located in, ISS
- F9 (Coagulation factor IX): located in, ISS
- PLA2G2A (Phospholipase A2, membrane associated): located in, EXP PMID:2668261
- CKB (Creatine kinase B-type): located in, ISS
- AOAH: located in, ISS
- POMC (Pro-opiomelanocortin): located in, ISS
- P01377 (Defensin alpha 4): located in, ISS
- VEGFA: located in, ISS
- IFNG (Interferon gamma): located in, ISS
- BMP2: located in, ISS
- C8B (Complement component C8 beta chain): located in, EXP PMID:7510745
- ANXA1: located in, ISS
- SAA2 (Serum amyloid A-2 protein): located in, ISS
- CETP (Cholesteryl ester transfer protein): located in, IDA PMID:24293641
- MMP9 (Matrix metalloproteinase-9): located in, ISS
- C8A (Complement component C8 alpha chain): located in, ISS
- ACP3 (acid phosphatase): located in, ISS (part of cerebrospinal fluid; part of blood serum; part of seminal fluid)
- CALU: located in, ISS
- CTSK: located in, ISS
- JCHAIN (Immunoglobulin J chain): located in, ISS
- RBP4 (Retinol-binding protein 4): located in, IDA PMID:3838985
- IAPP (Islet amyloid polypeptide): located in, ISS
- PDGFA: located in, ISS
- IL1RN (Interleukin-1 receptor antagonist protein): located in, ISS
- Q9N2C2 (Prostaglandin-H2 D-isomerase): located in, ISS
- FN1 (Fibronectin): located in, ISS
- IL1A: located in, ISS

extracellular vesicle (cellular component, GO:1903561)
- APOE: located in, ISS

extrinsic component of plasma membrane (cellular component, GO:0019897)
- NOD2: is active in, ISS

ferritin complex (cellular component, GO:0070288)
- FTL: part of, ISS

filamentous actin (cellular component, GO:0031941)
- ACTA1: part of, IDA PMID:15640140
- DPYSL3: part of, ISS

filopodium (cellular component, GO:0030175)
- PODXL: located in, ISS
- ACTA1: located in, ISS (part of mesenchymal stem cell)
- ACTC1: located in, ISS (part of mesenchymal stem cell)
- MYO1B: located in, ISS
- ACTA2: located in, ISS (part of mesenchymal stem cell)
- ACTG2: located in, ISS (part of mesenchymal stem cell)
- CXADR: located in, ISS

focal adhesion (cellular component, GO:0005925)
- ACTB: located in, ISS
- ACTN1: located in, ISS

follicle-stimulating hormone complex (cellular component, GO:0016914)
- CGA: part of, ISS
- FSHB: part of, ISS

gamma-secretase complex (cellular component, GO:0070765)
- TMED10: part of, ISS

gap junction (cellular component, GO:0005921)
- GJA1: located in, ISS

glomerular endothelium fenestra (cellular component, GO:0036053)
- CD34: part of, ISS

glutamatergic synapse (cellular component, GO:0098978)
- GABRR1 (Gamma-aminobutyric acid receptor subunit rho-1): is active in, IDA (part of retina) PMID:9624589
- GRIN2D (Glutamate receptor): is active in, IDA (part of retina) PMID:9174077

growth cone (cellular component, GO:0030426)
- DPYSL3: located in, ISS
- CXADR: located in, ISS

heterotrimeric G-protein complex (cellular component, GO:0005834)
- GNA15 (Guanine nucleotide-binding protein subunit alpha-15): part of, NAS PMID:10571060

high-density lipoprotein particle (cellular component, GO:0034364)
- APOE: part of, IDA PMID:9211985

histone acetyltransferase complex (cellular component, GO:0000123)
- OGT: part of, ISS

histone deacetylase complex (cellular component, GO:0000118)
- HINT1: part of, ISS

histone pre-mRNA 3'end processing complex (cellular component, GO:0071204)
- YBX1: part of, ISS

hyaluranon cable (cellular component, GO:0036117)
- HYAL1: located in, ISS

immunological synapse (cellular component, GO:0001772)
- ALCAM: located in, ISS
- ATP2B1: located in, ISS

inclusion body (cellular component, GO:0016234)
- MT3 (Metallothionein-3): located in, ISS

inner dense plaque of desmosome (cellular component, GO:0090637)
- ACTN1: located in, ISS

integrin alphav-beta8 complex (cellular component, GO:0034686)
- ITGB8 (Integrin beta-8): part of, ISS

intercalated disc (cellular component, GO:0014704)
- FXYD1: located in, ISS
- GJA1: located in, ISS
- SCN5A (Ion transport domain-containing protein): located in, IDA (part of cardiac muscle cell) PMID:16728661
- CXADR: located in, ISS

intercellular bridge (cellular component, GO:0045171)
- CD34: located in, ISS

intermediate-density lipoprotein particle (cellular component, GO:0034363)
- APOE: part of, IDA PMID:9211985

intracellular canaliculus (cellular component, GO:0046691)
- ABCB11: located in, ISS

intracellular membrane-bounded organelle (cellular component, GO:0043231)
- FKBP1A: located in, IDA PMID:11237759
- CYP7A1: located in, ISS
- RYR2 (Ryanodine receptor 2): located in, IDA PMID:11237759
- CD38 (ADP-ribosyl cyclase/cyclic ADP-ribose hydrolase 1): located in, IDA PMID:10891341
- FKBP1B (Peptidyl-prolyl cis-trans isomerase FKBP1B): located in, IDA PMID:11237759
- CLU: located in, ISS

juxtaparanode region of axon (cellular component, GO:0044224)
- KCNA2: located in, ISS

keratin filament (cellular component, GO:0045095)
- CSNK1A1: colocalizes with, ISS

kinetochore (cellular component, GO:0000776)
- DYNLL1: located in, ISS

lamellipodium (cellular component, GO:0030027)
- AIF1: located in, ISS
- PODXL: located in, ISS
- ACTA1: located in, ISS (part of mesenchymal stem cell)
- ACTC1: located in, ISS (part of mesenchymal stem cell)
- PTPRM: located in, ISS
- ROCK1: located in, ISS
- ACTA2: located in, ISS (part of mesenchymal stem cell)
- ACTG2: located in, ISS (part of mesenchymal stem cell)
- KCNA2: located in, ISS
- ACTN1: located in, ISS
- DPYSL3: located in, ISS

late endosome (cellular component, GO:0005770)
- RAB7A: located in, ISS
- LDLR: located in, ISS
- CLCN3: located in, ISS

late endosome membrane (cellular component, GO:0031902)
- CD63: located in, ISS
- CLCN6 (H(+)/Cl(-) exchange transporter 6): located in, ISS
- RAB7A: located in, ISS
- CLCN3: located in, ISS
- SLC1A1: located in, ISS

lateral plasma membrane (cellular component, GO:0016328)
- SLC22A1: located in, ISS
- SLC4A9: located in, IDA PMID:12225984
- PTPRO: located in, ISS
- ACTN1: located in, ISS
- Q28613: located in, ISS
- ANXA1: located in, ISS
- SLC26A7: located in, ISS

lipid droplet (cellular component, GO:0005811)
- RAB7A: located in, ISS
- APOB: located in, ISS
- ALOX15: located in, ISS

lipopolysaccharide receptor complex (cellular component, GO:0046696)
- CD14: part of, ISS

low-density lipoprotein particle (cellular component, GO:0034362)
- APOE: part of, IDA PMID:9211985

lysosomal membrane (cellular component, GO:0005765)
- CD63: located in, ISS
- ATP1B1: located in, ISS
- SLC3A2: located in, ISS
- CD1B: located in, ISS
- ATP1A1: located in, ISS
- CLN3: located in, ISS
- SLC7A5: located in, ISS
- RAB7A: located in, ISS
- CLCN3: located in, ISS

lysosome (cellular component, GO:0005764)
- CD34: located in, ISS
- IL1B: located in, ISS
- HYAL1: located in, ISS
- FTH1: located in, ISS
- G1SQF0: located in, ISS
- NAAA (N-acylethanolamine-hydrolyzing acid amidase): located in, ISS
- HYAL2: located in, ISS
- CRYAB: located in, ISS
- TNFAIP8L2: located in, ISS
- CTSK: located in, ISS
- LDLR: located in, ISS
- MLC1: located in, ISS

mRNA cleavage and polyadenylation specificity factor complex (cellular component, GO:0005847)
- CSNK1A1: colocalizes with, ISS

mediator complex (cellular component, GO:0016592)
- MED1 (Mediator of RNA polymerase II transcription subunit 1): part of, ISS

melanosome (cellular component, GO:0042470)
- CD63: located in, ISS
- TMED10: located in, ISS
- MMP14: located in, ISS
- P4HB: located in, ISS
- SLC1A5 (Neutral amino acid transporter B(0)): located in, ISS
- ANXA6: located in, ISS
- ATP1B3: located in, ISS
- SLC3A2: located in, ISS
- HSP90B1: located in, ISS
- RAB2A: located in, ISS
- HSP90AB1: located in, ISS
- ATP1A1: located in, ISS
- HSP90AA1: located in, ISS

melanosome membrane (cellular component, GO:0033162)
- RAB7A: located in, ISS

membrane (cellular component, GO:0016020)
- VDAC3 (Non-selective voltage-gated ion channel VDAC3): located in, ISS
- RYR3 (Ryanodine receptor 3): located in, IDA PMID:10358090
- RYR1 (Ryanodine receptor 1): located in, IDA (part of skeletal muscle tissue) PMID:9857007; located in, IDA PMID:27662087; located in, IDA PMID:12732639
- TREH (Trehalase): located in, IDA PMID:1697585
- RPE65 (Retinoid isomerohydrolase): located in, ISS
- RPS8: located in, ISS
- PRKCZ: located in, ISS
- GNB5 (Guanine nucleotide-binding protein subunit beta-5): located in, ISS
- VDAC2 (Non-selective voltage-gated ion channel VDAC2): located in, ISS
- NHERF1: located in, ISS
- Trpv1 (Transient receptor potential cation channel subfamily V member 1): located in, ISS
- PPM1A: located in, ISS
- SLC7A8: located in, TAS PMID:10631289
- SLC2A3 (Solute carrier family 2, facilitated glucose transporter member 3): located in, ISS
- SLC1A5: located in, ISS
- CACNA1C: located in, ISS PMID:8392192
- PNPLA8: located in, ISS
- SLC3A2: located in, IC PMID:12614332
- PLN: located in, ISS
- MAP2K1: located in, ISS
- RHO (Rhodopsin): located in, ISS
- PAK2: located in, ISS
- ADCY5: located in, ISS
- SLC7A9: located in, IC PMID:10506149
- SORL1: located in, IDA PMID:14764453
- NAAA: located in, ISS
- SLC5A11: located in, EXP PMID:17306760; located in, EXP PMID:12133831; located in, EXP PMID:15181167
- SLC25A4 (ADP/ATP translocase 1): located in, ISS
- FMO2 (Dimethylaniline monooxygenase [N-oxide-forming] 2): located in, ISS
- ATP1A1: located in, ISS
- ATP2A1: located in, IDA PMID:29081402; located in, IDA PMID:10914677; located in, TAS PMID:11438520
- APP: located in, ISS
- SLC12A4 (Solute carrier family 12 member 4): located in, IDA PMID:8663127
- F3: located in, ISS
- GHR: located in, IDA PMID:2825030
- CFTR: located in, ISS
- TGFBR1 (TGF-beta receptor type-1): located in, ISS
- KCNK1: located in, ISS
- KCNJ2: located in, ISS
- KCNA2: located in, EXP PMID:11149959
- SLC15A1: located in, IDA (part of intestine; part of kidney; part of liver; part of brain) PMID:8139693
- CACNA1B: located in, ISS
- SNAP25: located in, ISS
- SLC7A5: located in, ISS; located in, TAS PMID:16125134
- SLC25A24 (Mitochondrial adenyl nucleotide antiporter SLC25A24): located in, ISS
- ANXA1: located in, ISS
- MLC1: located in, ISS
- KCNAB1: located in, ISS
- VDAC1 (Non-selective voltage-gated ion channel VDAC1): located in, ISS
- KCNJ11 (ATP-sensitive inward rectifier potassium channel 11): located in, ISS
- ATP6V1D: located in, ISS
- CA12 (Carbonic anhydrase 12): located in, ISS
- ALOX15: located in, ISS

membrane attack complex (cellular component, GO:0005579)
- C9: part of, ISS
- C8B: part of, ISS
- C8A: part of, ISS

membrane raft (cellular component, GO:0045121)
- KCNQ1: located in, ISS
- SULF1: located in, ISS
- CAV1: located in, ISS
- CD14: located in, ISS
- KCNE1: located in, ISS
- PRNP: colocalizes with, ISS
- CLN3: located in, ISS
- HYAL2: located in, ISS
- PPP2CA: located in, ISS
- CXADR: located in, ISS
- MLC1: located in, ISS
- VDAC1: located in, ISS

methylosome (cellular component, GO:0034709)
- CLNS1A: part of, ISS

microtubule (cellular component, GO:0005874)
- KATNAL1: located in, ISS
- GAS2L2: colocalizes with, ISS

microtubule cytoskeleton (cellular component, GO:0015630)
- ADCY10: colocalizes with, ISS
- GAPDH: located in, ISS

microvillus (cellular component, GO:0005902)
- NHERF1: located in, ISS
- EZR: located in, ISS
- HYAL2: located in, ISS

microvillus membrane (cellular component, GO:0031528)
- PODXL: located in, ISS
- NHERF1: located in, ISS
- EZR: located in, ISS

midbody (cellular component, GO:0030496)
- FLCN: colocalizes with, ISS
- PKP4: colocalizes with, ISS
- ANXA11 (Annexin A11): located in, ISS

mitochondrial inner membrane (cellular component, GO:0005743)
- CYP11A1 (Cholesterol side-chain cleavage enzyme, mitochondrial): located in, ISS
- CYP1A1: located in, ISS
- MT-ND6 (NADH-ubiquinone oxidoreductase chain 6): located in, ISS
- MT-CYB (Cytochrome b): located in, ISS
- MT-ND4 (NADH-ubiquinone oxidoreductase chain 4): located in, ISS
- MT-ND2 (NADH-ubiquinone oxidoreductase chain 2): located in, ISS
- SHMT2: located in, ISS
- MYOC: located in, ISS
- CYP2E1: located in, ISS
- MT-CO2 (Cytochrome c oxidase subunit 2): located in, ISS
- UCP1 (Mitochondrial brown fat uncoupling protein 1): located in, ISS
- COX4I1 (Cytochrome c oxidase subunit 4 isoform 1, mitochondrial): located in, ISS
- MT-ND1 (NADH-ubiquinone oxidoreductase chain 1): located in, ISS
- SLC25A4: located in, ISS
- CLU: located in, ISS
- COX6A1 (Cytochrome c oxidase subunit 6A1, mitochondrial): located in, ISS
- MT-ND4L (NADH-ubiquinone oxidoreductase chain 4L): located in, ISS
- SLC25A24: located in, EXP PMID:9238007
- LDHB (L-lactate dehydrogenase B chain): located in, ISS
- COX8B (Cytochrome c oxidase subunit 8B, mitochondrial): located in, ISS
- MT-CO1 (Cytochrome c oxidase subunit 1): located in, ISS
- MT-ND3 (NADH-ubiquinone oxidoreductase chain 3): located in, ISS
- RPS3: located in, ISS
- MT-CO3 (Cytochrome c oxidase subunit 3): located in, ISS
- MT-ND5 (NADH-ubiquinone oxidoreductase chain 5): located in, ISS
- CYP27A1 (Sterol 26-hydroxylase, mitochondrial): located in, ISS

mitochondrial intermembrane space (cellular component, GO:0005758)
- NLN (Neurolysin, mitochondrial): located in, ISS
- MYOC: located in, ISS

mitochondrial matrix (cellular component, GO:0005759)
- SHMT2: located in, ISS
- NGB (Neuroglobin): located in, ISS
- RAD51: located in, ISS
- TP53: located in, ISS
- CASQ1: located in, ISS

mitochondrial membrane (cellular component, GO:0031966)
- PNPLA8: located in, ISS
- SLMAP: located in, ISS
- SLC25A4: located in, ISS
- CLU: located in, ISS
- RAB7A: located in, ISS

mitochondrial nucleoid (cellular component, GO:0042645)
- SHMT2: located in, ISS
- SSBP1 (Single-stranded DNA-binding protein, mitochondrial): located in, ISS

mitochondrial outer membrane (cellular component, GO:0005741)
- VDAC3: located in, ISS
- VDAC2: located in, ISS
- MYOC: located in, ISS
- PLA2G2A: located in, ISS
- VDAC1: located in, ISS

mitochondrial permeability transition pore complex (cellular component, GO:0005757)
- SLC25A4: part of, ISS
- BAX: part of, ISS
- VDAC1: part of, ISS

mitochondrion (cellular component, GO:0005739)
- SOD1: located in, ISS
- VDAC2: located in, ISS
- GCSH (Glycine cleavage system H protein, mitochondrial): located in, ISS
- SHMT2: located in, ISS
- AK3 (GTP:AMP phosphotransferase AK3, mitochondrial): located in, ISS
- GOT2 (Aspartate aminotransferase, mitochondrial): located in, ISS
- MYOC: located in, ISS
- DHRS4 (Dehydrogenase/reductase SDR family member 4): located in, ISS
- PNPLA8: located in, ISS
- EIF2S1: located in, ISS; is active in, ISS
- RPS6KB1 (Ribosomal protein S6 kinase beta-1): located in, ISS
- CKB: located in, ISS; is active in, ISS
- GPX1: located in, ISS
- DYNLL1: located in, ISS
- ARG2 (Arginase-2, mitochondrial): located in, ISS
- NR3C1: located in, ISS
- CLU: located in, ISS
- HSP90AA1: located in, ISS
- GJA1: located in, ISS
- MMAA: located in, ISS
- BAX: located in, ISS
- TP53: located in, ISS
- UBA1: located in, ISS
- DNM1L: located in, ISS
- SCP2: located in, ISS
- RAB7A: located in, ISS
- SLC25A24: located in, ISS
- SSBP1: located in, ISS
- NOD2: located in, ISS

mitotic spindle (cellular component, GO:0072686)
- PKP4: located in, ISS
- DYNLL1: located in, ISS

monoatomic ion channel complex (cellular component, GO:0034702)
- KCNQ1: part of, ISS

motile cilium (cellular component, GO:0031514)
- ADCY10: colocalizes with, ISS
- SCNN1A: located in, ISS
- ANXA1: located in, ISS

multivesicular body (cellular component, GO:0005771)
- SORL1: located in, ISS
- ZP2: located in, ISS

multivesicular body membrane (cellular component, GO:0032585)
- CD63: located in, ISS

multivesicular body, internal vesicle (cellular component, GO:0097487)
- CD63: located in, ISS
- APOE: located in, ISS

muscle myosin complex (cellular component, GO:0005859)
- MYH11 (Myosin-11): part of, IMP PMID:9147986

myofibril (cellular component, GO:0030016)
- MYH7 (Myosin-7): located in, ISS
- CAPN3: located in, ISS

myosin complex (cellular component, GO:0016459)
- P02562 (Myosin heavy chain, skeletal muscle): part of, IDA PMID:16179973

myosin filament (cellular component, GO:0032982)
- MYH7: located in, ISS
- ACTG2: located in, ISS

neuromuscular junction (cellular component, GO:0031594)
- SPOCK1: located in, ISS

neuron projection (cellular component, GO:0043005)
- IQGAP1: located in, ISS
- CLN3: located in, ISS
- CXADR: located in, ISS

neuron projection terminus (cellular component, GO:0044306)
- MME: located in, ISS

neuronal cell body (cellular component, GO:0043025)
- SOD1: located in, ISS
- Q6T7C3: located in, ISS
- HPN: located in, ISS
- APOD: located in, ISS
- CRIPT: located in, ISS

neuronal cell body membrane (cellular component, GO:0032809)
- KCNB1: located in, ISS
- KCNB2: located in, ISS
- KCND2: located in, ISS
- KCNA2: located in, ISS

neuronal dense core vesicle (cellular component, GO:0098992)
- NPY (Neuropeptide Y): located in, ISS

node of Ranvier (cellular component, GO:0033268)
- MYOC: located in, ISS
- SPOCK1: located in, ISS

non-motile cilium (cellular component, GO:0097730)
- AHI1: located in, ISS

non-motile cilium membrane (cellular component, GO:0098804)
- CNGA2 (Cyclic nucleotide-gated channel alpha-2): located in, ISS

nuclear aryl hydrocarbon receptor complex (cellular component, GO:0034753)
- AHR: is active in, ISS
- ARNT (Aryl hydrocarbon receptor nuclear translocator): is active in, ISS

nuclear body (cellular component, GO:0016604)
- EIF4E: located in, ISS

nuclear chromosome (cellular component, GO:0000228)
- RAD51: located in, ISS

nuclear envelope (cellular component, GO:0005635)
- NPC1: located in, ISS
- PLA2G4A: located in, ISS
- ALOX5AP (Arachidonate 5-lipoxygenase-activating protein): located in, ISS
- DNASE1: located in, ISS
- TYRO3: located in, ISS

nuclear inner membrane (cellular component, GO:0005637)
- ATP11B: located in, EXP PMID:11058586
- PTGS2: located in, ISS

nuclear membrane (cellular component, GO:0031965)
- ADRA1A: located in, ISS
- TMEM109: located in, IDA PMID:9720923
- ALOX5AP: located in, ISS
- HPN: colocalizes with, ISS
- CLIC1: located in, ISS
- LYPLA1: located in, ISS
- TMEM38A (Trimeric intracellular cation channel type A): located in, IDA PMID:17611541

nuclear outer membrane (cellular component, GO:0005640)
- PTGS2: located in, ISS

nuclear replication fork (cellular component, GO:0043596)
- HLTF: located in, ISS

nuclear speck (cellular component, GO:0016607)
- RBM4: located in, ISS
- CSNK1A1: located in, ISS
- SRSF6 (Serine/arginine-rich splicing factor 6): located in, ISS
- EIF4E: located in, ISS
- DYRK1A: located in, ISS PMID:11311120
- NR3C1: located in, ISS

nuclear stress granule (cellular component, GO:0097165)
- EIF4A1 (Eukaryotic initiation factor 4A-I): located in, ISS

nucleolus (cellular component, GO:0005730)
- AK6: NOT located in, ISS
- STAT1: located in, ISS
- RBM4: located in, ISS
- U3KMC4 (Uncharacterized protein): NOT located in, ISS
- TP53: located in, ISS
- ANG: located in, ISS
- RPL5: located in, ISS
- EEF1A1: located in, ISS
- MED1: located in, ISS
- HLTF: located in, IDA PMID:20562009

nucleoplasm (cellular component, GO:0005654)
- AK6: located in, ISS
- RBM4: located in, ISS
- PAK2: located in, TAS
- HLTF: located in, IDA PMID:20562009

nucleus (cellular component, GO:0005634)
- MAGI2: located in, ISS
- PPARGC1A (Peroxisome proliferator-activated receptor gamma coactivator 1-alpha): located in, ISS
- AIF1: located in, ISS
- HNRNPK: located in, ISS
- SAMD1: located in, ISS; is active in, ISS
- RPL23A: located in, ISS
- MT3: located in, ISS
- ELP1: located in, ISS
- SOD1: located in, ISS
- UBE2B: located in, ISS
- P11957: located in, ISS
- PPP2CB: located in, ISS
- PDE2A (Phosphodiesterase): located in, ISS
- JAK2 (Tyrosine-protein kinase): located in, IDA PMID:20562009
- PPIA: located in, ISS
- FLCN: located in, ISS
- JPH2: located in, ISS
- GNB5: located in, ISS
- GYG1: located in, EXP PMID:9409751
- UBL4A: located in, ISS
- c-ets1 (C-ets-1): located in, ISS
- OGT: located in, ISS
- ADRA1A: located in, ISS
- LOC100358571: located in, ISS
- H1-4: located in, ISS
- P80292: located in, ISS
- LGALS3: located in, ISS
- SHMT2: located in, ISS
- PKM: located in, ISS
- PITPNA: located in, ISS
- STAT1: located in, ISS
- CLNS1A: located in, ISS
- PRKCB (Protein kinase C beta type): located in, ISS
- PPP4R2 (Serine/threonine-protein phosphatase 4 regulatory subunit 2): located in, ISS
- RBM4: located in, ISS
- RPLP0: located in, ISS
- CBS: located in, ISS
- NASP (Nuclear autoantigenic sperm protein): located in, ISS
- PPARG: located in, ISS
- Q7YSE5 (Hypoxia-inducible factor 1-alpha): located in, ISS
- U3KMC4: located in, ISS
- PCBP1: located in, ISS
- PPP1CA: located in, ISS
- HINT1: located in, ISS
- G1TF43 (Multiple EGF like domains 8): located in, ISS (part of fibroblast)
- EIF5A: located in, ISS
- AR: located in, ISS
- EIF4E: located in, ISS
- MAP2K1: located in, ISS
- CAPN3: located in, ISS
- PAK2: located in, ISS
- NEDD8 (Ubiquitin-like protein NEDD8): located in, ISS
- CSNK1D (Casein kinase I isoform delta): located in, ISS
- SHMT1: located in, ISS
- FOXL2 (Forkhead box protein L2): located in, ISS
- DYRK1A: located in, IDA PMID:11311120; located in, ISS PMID:11311120
- CRYAA: located in, ISS
- SLFN14: located in, IDA PMID:25996083; located in, ISS
- ACTB: located in, ISS
- CSNK2A1: located in, ISS
- RAD51: located in, ISS
- ACTR6 (Actin-related protein 6): located in, ISS
- DYNLL1: located in, ISS
- IP6K2 (Inositol hexakisphosphate kinase 2): located in, ISS
- FGF2: located in, ISS
- HSP90AB1: located in, ISS
- RPS27A: located in, ISS
- RACK1: located in, ISS
- P80291: located in, ISS
- NR3C1: located in, ISS
- SARS1: located in, ISS
- CLU: located in, ISS
- HSP90AA1: located in, ISS
- MAPKAPK2: located in, ISS
- CLIC1: located in, ISS
- APP: located in, ISS
- EIF4G1: located in, ISS
- EEF2: located in, ISS
- S100B: located in, ISS
- CFTR: located in, ISS
- BAX: located in, ISS
- CUL5: located in, ISS
- TP53: located in, ISS
- ADCY10: located in, ISS
- ANG: located in, ISS; is active in, ISS
- TYRO3: located in, ISS
- Q6PVU4 (LIM/homeobox protein Lhx1): located in, ISS
- YBX1: located in, EXP PMID:12582179; located in, EXP PMID:16193061; located in, EXP PMID:16354698
- PPP5C: located in, ISS
- UBA52: located in, ISS
- P18055: located in, ISS
- PTHLH: located in, ISS
- UBA1: located in, ISS
- CLN3: located in, ISS
- HESX1 (Homeobox expressed in ES cells 1): located in, ISS
- CRYAB: located in, ISS
- HNRNPC (Heterogeneous nuclear ribonucleoprotein C): located in, ISS
- AHR: located in, ISS; is active in, ISS
- NRF1 (Nuclear respiratory factor 1 NLS/DNA-binding dimerisation domain-containing protein): located in, ISS
- APOBEC1: located in, ISS
- P02251: located in, ISS
- RAG1 (V(D)J recombination-activating protein 1): located in, ISS
- PPP2CA: located in, ISS; is active in, ISS
- ANXA1: located in, EXP PMID:8967522; located in, ISS
- PRKCE: located in, ISS
- CXADR: located in, ISS
- TNFAIP8L2: located in, ISS
- EEF1A1: located in, ISS
- CSNK2B: located in, ISS
- PTPA: located in, ISS
- FAU: located in, ISS
- RPS3: located in, ISS
- GAPDH: located in, ISS
- CTNNA1: located in, ISS
- ARNT: located in, ISS
- TFE3: located in, ISS
- P80289: located in, ISS
- MED1: located in, ISS
- P80290: located in, ISS
- IL1A: located in, ISS
